# peptidyl-arginine N-methylation

Organism: Mus musculus
Source: Gene Ontology annotations
Aspect: biological process
Evidence codes: ISO sequence orthology

The addition of a methyl group onto a nitrogen atom of an arginine residue in a protein.

Genes annotated directly (1):
- Prmt5 (protein arginine N-methyltransferase 5): acts upstream of or within, ISO PMID:15369763

Further genes annotated to more specific terms (3):
Ndufaf7, Prmt1, Prmt3

Identifier: GO:0035246
Parent terms: is a peptidyl-arginine methylation
Child terms with annotated genes: peptidyl-arginine omega-N-methylation (3)
